# regulation of Ral protein signal transduction

Organism: Sus scrofa
Source: Gene Ontology annotations
Aspect: biological process
Evidence codes: IBA biological aspect of ancestor; IEA electronic annotation

Any process that modulates the frequency, rate or extent of Ral protein signal transduction.

Genes annotated directly (2):
- RALGPS2 (Ral GEF with PH domain and SH3 binding motif 2): involved in, IBA
- RALGPS1 (Ral GEF with PH domain and SH3 binding motif 1): involved in, IBA; IEA

Identifier: GO:0032485
Parent terms: is a regulation of small GTPase mediated signal transduction
Regulates: regulates Ral protein signal transduction
